Organism: Homo sapiens
Source: miEAA, NPInter mature

microRNAs (55):
- hsa-miR-10a-3p
- hsa-miR-10b-3p
- hsa-miR-125a-3p
- hsa-miR-125b-5p
- hsa-miR-129-2-3p
- hsa-miR-129-5p
- hsa-miR-130a-3p
- hsa-miR-146a-3p
- hsa-miR-146b-5p
- hsa-miR-15b-5p
- hsa-miR-16-1-3p
- hsa-miR-18a-3p
- hsa-miR-18b-5p
- hsa-miR-195-3p
- hsa-miR-19b-1-5p
- hsa-miR-218-1-3p
- hsa-miR-22-3p
- hsa-miR-223-3p
- hsa-miR-23a-3p
- hsa-miR-23b-3p
- hsa-miR-23c
- hsa-miR-296-3p
- hsa-miR-328-3p
- hsa-miR-329-3p
- hsa-miR-330-3p
- hsa-miR-331-3p
- hsa-miR-339-5p
- hsa-miR-362-5p
- hsa-miR-370-3p
- hsa-miR-374c-5p
- hsa-miR-375-3p
- hsa-miR-376a-3p
- hsa-miR-376b-3p
- hsa-miR-382-5p
- hsa-miR-424-5p
- hsa-miR-425-5p
- hsa-miR-4319
- hsa-miR-4676-3p
- hsa-miR-4735-5p
- hsa-miR-486-3p
- hsa-miR-491-3p
- hsa-miR-493-5p
- hsa-miR-497-3p
- hsa-miR-503-3p
- hsa-miR-582-3p
- hsa-miR-655-3p
- hsa-miR-668-3p
- hsa-miR-6835-3p
- hsa-miR-6893-3p
- hsa-miR-7153-5p
- hsa-miR-758-3p
- hsa-miR-760
- hsa-miR-874-3p
- hsa-miR-877-3p
- hsa-miR-892c-3p

microRNA set: RPL26P30
